histone H3K36me/H3K36me2 demethylase activity
Canis lupus familiaris, Gene Ontology annotations

Catalysis of the removal of a methyl group from a di- or a monomethyl-lysine residue at position 36 of the histone H3 protein. This is a dioxygenase reaction that is dependent on Fe(II) and 2-oxoglutarate.

Identifier: GO:0140680
Synonyms: histone H3-di/monomethyl-lysine-36 demethylase activity
Parent terms: is a histone H3K36 demethylase activity
Aspect: molecular function
Evidence codes: IEA electronic annotation

Genes annotated directly (3):
- KDM2A (lysine demethylase 2A): enables, IEA
- KDM2B (lysine demethylase 2B): enables, IEA
- RIOX1 (ribosomal oxygenase 1): enables, IEA
